Transcription factor: Brwd1 (bromodomain and WD repeat domain containing 1)
Species: Mus musculus
Database: TransmiR v3, ChIP-seq

Level 1: binding at a predicted promoter (3):
mmu-mir-5103, mmu-mir-101c, mmu-mir-6236
